NR3C2 (nuclear receptor subfamily 3 group C member 2)
Homo sapiens, ChEA3 tissue library, colon

Content: genes co-expressed with the factor in samples of this tissue

Co-expressed genes (300):
NHSL1 ENTPD5 NXPE1 KIF16B PIP5K1B LRRC19 ANKS4B SEMA6A BCAS1 NIPAL1 CA12 CCDC68 PPARGC1A FGD4 SLC4A4 LRRC31 FMO5 PGCKA1 RBM47 DSC2 SATB2 KLF5 MAP2K6 MTM1 TAOK3
LIMA1 FMN1 MCTP2 ZZEF1 PDCD6IP PKP2 A1CF USP53 VWA5A CARMIL1 SLC41A2 ADTRP NGEF RETREG1 BCL2L14 VDR STYK1 MAOA CAST ITM2C NR5A2 NXPE4 SIPA1L3 CRACR2A MOGAT2
CKMT1B TDRD7 FUT6 KIF13B WASL PIGR PLEKHA7 SIDT1 PLS1 UNC13B DOP1A PPFIBP2 CASZ1 ZNF91 RP11-255H23.2 SLC35A3 FAM135A LGR4 ERBB3 NOSTRIN PLD1 FAR2 PRR5L SMAP1 TSPAN1
VAV3 GPD1L ATP8B1 SYTL2 MIER1 AFF1 AHCYL2 CNST NXPE2 COXFA4L3 GPR160 AKAP19 TTC38 UNC5C TTC39A CEACAM7 ZNRF2 FAM3D SCP2 LRRFIP2 TMEM45B BCL10 PDCD4 CAPN13 CLIC5
TTLL6 SUCLG2 ZG16 GCNT3 KDM4C STX19 SMIM14 EDEM3 HTR4 ISX RHBDL2 ZFP3 CLCA1 TMEM164 CLMN SEMA6D AP3S2 KIAA1217 PRR15L HNF1B PDE3A DNAI4 CASP6 TFCP2L1 UGDH
DPF3 SPECC1L GALNT8 RAB27A STAM2 GPR39 FZD5 GRHL2 PLAC8 RFFL SIRAL1 CTNND1 ZBTB7C ADH1C IMPA1 HEPACAM2 PROM1 GNG12 B3GNT6 GPR15LG ANK3 CPT2 DIP2C-AS1 CASP7 SLC37A1
MARCKS SLC20A2 INAVA VPS4B NAPEPLD USP30 TC2N RREB1 SH3BGRL2 PARM1 ST6GALNAC1 RNPC3 SLC26A2 MS4A12 C1orf226 NUDT12 XK ANO7 TMC4 FUT2 CDC50B PKIB CES2 RHOU EDIL3
CDH17 PLCE1 PTGDR ZNF254 C9orf152 ACOX1 SQOR SCAMP2 NCOR1 GATA6 ETFDH TPD52 C1orf21 PJA2 ATOH1 TTC22 ACO2 B4GALNT2 TRPM6 ZBTB7A TDP2 DDX60 AGR3 CPNE8 KMT5B
SNX7 IL10RB AKAP9 ACADM B3GNT3 MIER3 SGK2 PPCS TRIM14 CES3 SOWAHB SH3RF1 SACK1B CEACAM1 ILDR1 MUC12 FRYL SLC39A11 CWH43 PHGR1 CCL28 GPA33 GUCY2C FXYD3 PRSS8
GOLGB1 DQX1 MBOAT1 FCGBP TMCC3 OTULINL PLPP6 CRYBG1 MECOM RNF14 ALDH2 MOB3B SHROOM3 VIL1 DPP8 GPBP1L1 NDUFA10 PAG1 SLC9A2 GIPC2 MYO5B ABHD17C DYRK2 TRIM3 MYO5C
ETHE1 RASSF6 SLC17A4 NPY6RP CFTR PRR15 PADI2 ANO10 WWP2 KLC4 CRYL1 AKAP5 PKN2 SH3D19 GUCD1 TLN2 MMP28 ATP8A1 AP5M1 TACC2 PHLPP2 SLC60A1 FABP1 HHLA2 NEDD4L
FAM177A1 UGP2 TCF7L2 BTBD3 AOC1 BMP5 APPL2 HNF4A TJP3 MTMR11 CPT1A CALML4 ATP10B CDH1 GANC CMBL CBLC DCAF6 LRIG3 RDH5 COG1 RAB2A GAL3ST2 SH3RF2 CDKN2B
